LTB
Homo sapiens, Harmonizome dataset Pathway Commons Protein-Protein Interactions

lymphotoxin beta (TNF superfamily, member 3). Lymphotoxin beta is a type II membrane protein of the TNF family. It anchors lymphotoxin-alpha to the cell surface through heterotrimer formation. The predominant form on the lymphocyte surface is the lymphotoxin-alpha 1/beta 2 complex (e.g. 1 molecule alpha/2 molecules beta) and this complex is the primary ligand for the lymphotoxin-beta receptor. The minor complex is lymphotoxin-alpha 2/beta 1. LTB is an inducer of the inflammatory response system and involved in normal development of lymphoid tissue. Lymphotoxin-beta isoform b is unable to complex with lymphotoxin-alpha suggesting a function for lymphotoxin-beta which is independent of lympyhotoxin-alpha. Alternative splicing results in multiple transcript variants encoding different isoforms. [provided by RefSeq, Jul 2008] (NCBI Entrez Gene Database, 4050)

Link: http://www.ncbi.nlm.nih.gov/gene/4050
Set type: interacting protein
Association: protein-protein associations from low-throughput or high-throughput protein-protein interaction data
Measurement: association by data aggregation

Genes (12):
LTA, FADD, TRAF2, TRADD, MAP3K5, RIPK1, TNFRSF1A, MAP3K14, LTBR, CRADD, TNFSF14, TAF1
